rbm10
Homo sapiens, Harmonizome dataset GeneRIF Biological Term Annotations

RNA binding motif protein 10. This gene encodes a nuclear protein that belongs to a family proteins that contain an RNA-binding motif. The encoded protein associates with hnRNP proteins and may be involved in regulating alternative splicing. Defects in this gene are the cause of the X-linked recessive disorder, TARP syndrome. Alternate splicing results in multiple transcript variants.[provided by RefSeq, Mar 2011] (NCBI Entrez Gene Database, 8241)

Set type: biological term
Association: gene-biological term associations from literature-supported statements describing functions of genes
Measurement: association by literature curation

Genes (4):
- CASP3 (caspase 3)
- RBM10 (RNA binding motif protein 10)
- RBM5 (RNA binding motif protein 5)
- RBM6 (RNA binding motif protein 6)
